Organism: Homo sapiens
Source: Probes & Drugs

Targets (4):
- GYRA: biochemical pActivity 5.8
- GYRB: biochemical pActivity 5.8
- KCNH2 (potassium voltage-gated channel subfamily H member 2): biochemical pActivity 5.44
- SCN5A (sodium voltage-gated channel alpha subunit 5): biochemical pActivity 4.8; cellular pActivity 4.8

Compound: PD192376
